# ZSCAN12 (zinc finger and SCAN domain containing 12)

Organism: Homo sapiens
Source: ChIP-Atlas target genes
Method: ChIP-seq peaks within 1 kb of the transcription start site, averaged over public experiments; at most 1,000 genes are listed

Genes ranked by mean peak score (1000):
XKR7, NPAS4, IQSEC3, MTRNR2L2, CELSR3, L1CAM, MTRNR2L8, HTR5A, SCRT1, GLRA1, CPLX2, RAB37, EPHA10, CHGB, MAPK8IP2, SNAP25, RANBP3, SCRT2, CHRNB2, BARHL1, NPPB, LHFPL5, TMEM181, PTPRN, MMP24,
SLC12A5, UNC80, DNAJC6, VGF, SRRM3, ANK1, SEZ6L2, ASPHD1, NTSR2, CHRM4, CCDC92B, KCNK12, SEZ6, SST, KLF11, HPCA, SLC39A3, HS3ST2, OGDHL, SVOP, CRH, SCGN, SCAMP5, AATF, VWC2L,
GRM1, LEMD3, KDM3A, GCFC2, BICDL1, HES3, GDAP1L1, ODC1, PDE1C, STMN3, HRH3, PGBD5, HMGA1, SLC7A6OS, PRMT7, GRIA2, SPAG4, CHGA, PET117, KAT14, AP3B2, TPH2, PMS2, AIMP2, KCNH6,
KATNA1, HBQ1, AKAIN1, RNF130, GRM2, SYNDIG1L, PCNA, NRSN1, ACSL6, OPRM1, CYB5R4, MARCHF4, RBM28, TMEM179, FAM163B, WDR74, ANKRD36, RFC1, SCG3, DTD2, CPNE4, GPR6, USP14, GPR78, CMTR2,
CDIP1, PTPRS, HEMK2, H1-4, CDCA7, PIK3R3, RMND5A, CEP295, GTF3A, SCFD1, KCNB1, EIF4A3, RRP1B, HSF2BP, LDHA, SPOP, SMPD3, LRP2BP, ANKRD37, RUNDC3A, NMS, PLEKHM3, PAQR4, NID1, TIGD1,
EIF4E2, GJA10, DIABLO, BSN, STX16, H4C3, EVI5, SAR1B, ID2, HES6, NR1D1, SEH1L, NOC3L, NEURL2, CTSA, E2F3, CNPY3, ENO1, FAM177A1, HHIPL1, CCDC85C, SRSF6, HDAC2, TOB2, WASHC4,
PEX3, MTHFD2, ADAT2, H2BC17, H2AC17, SPHK1, NSUN5, GPR158, ZCCHC3, GOLGA7B, CPNE9, TMX3, CCDC102B, URGCP, UBE2D4, DYNLT2, ERMARD, HEATR5A, FANCL, GTF3C3, NPDC1, H4C15, H4C14, H1-2, SGTA,
RABGGTA, PSMD3, MAT2A, CPQ, XKR4, MRPL44, SRSF2, MFSD11, ABCC6, CENPA, GGA2, MARCHF11, EIF2D, SIRT4, DDX1, PDCD2L, PPM1M, NSFL1C, SMARCD2, PSMF1, CLCN7, TINF2, PRMT5, DAXX, ANO10,
ABHD5, TRIM67, SLBP, IPO4, ARL17B, ARL17A, HDDC2, TM9SF1, THUMPD3, PMVK, H1-10, TEX14, RAD51C, G6PC3, VPS16, PCED1A, IKZF3, E2F6, ESYT3, SNX6, VARS2, RNASEH1, GOT2, NBPF1, SAYSD1,
XKR9, LACTB2, FAAH, H3-3B, LMCD1, ARL2BP, SCAPER, ZNF783, SLC25A10, RBSN, ZFYVE27, RBL1, NET1, GORASP2, CERS6, SUGP2, PUM2, H4C12, ARMC6, BRMS1L, SRP19, RPL10A, BAIAP2, EIF2B3, CPPED1,
CCDC85B, UBE2Q1, NDUFAF5, ESF1, CITED2, UTP11, TMEM242, TUBGCP3, GPCPD1, ACTL6B, REX1BD, PCK2, NRL, SNRPB2, QTGAL, PTDSS1, MTERF3, DDX56, XYLB, TMEM14B, EPM2A, DNAJC11, IFT38, TSEN54, SCG2,
MED31, CASKIN2, C17orf100, TMEM186, PMM2, MYH7B, GSS, AKAP11, ACAD9, CTNNB1, AHCY, PDE4C, ANKRD40, NOP14, GRK4, WDSUB1, SMIM26, RBM18, MRRF, LRRC37A3, EAPP, TM7SF3, MOB4, H3C3, TMEM147,
SLC38A2, KCNH4, EXOSC6, RHOT2, PDP2, FUS, ANKRD34C, ZNF219, SPRYD4, FBXO11, COMMD1, CNPPD1, AGPS, WDR36, ALKBH2, SLF2, IDH3B, H4C11, LTV1, NME1-NME2, NME1, NAE1, HAAO, FOXJ3, DIS3L2,
SPMIP6, SNRPB, PTP4A2, PRKDC, POLR3D, MRPL58, MCM4, DHDDS, SYP, TRIM44, TMSB10, VRK2, TCFL5, NANP, HAPSTR1, LHX3, RSPH3, AKAP10, TUBA1B, TOP3B, RSAD1, MED23, ATR, ARL6IP1, SMG1,
RFXANK, NFKBIA, IARS1, COQ8A, BORCS8, TPD52L2, RPS7, TAF1B, TMEM268, PHF3, NDUFS7, KANK1, OR1E2, LAMP1, GTF2H2C, SNF8, KIFC1, HDAC4, BCL7B, AKAP1, GTF2H2, CCDC88A, STK25, MRPL53, ELOVL1,
CPSF1, SEC23A, RAE1, PEDS1-UBE2V1, PEDS1, FGFBP3, CDK5RAP1, SLC5A6, PPP1R3C, KAT5, ATRAID, MFF, CLN5, ZNF564, TMEM106B, SNAP47, NOL11, NDUFS3, KBTBD4, JMJD4, GEMIN2, FRA10AC1, SACK1D, CALM1, DNAJA2,
ACBD6, ZNF606, PYURF, PIGY, HTR1A, HERC3, RHOB, EZH1, ZNF248, TOMM34, CCDC88C, RPP38, KHDRBS1, ANKRD36C, SF3B6, FAM228B, NPRL2, CYB561D2, UBR4, RGPD2, RGPD1, NAGK, FMNL3, ZNF425, ZNF398,
MIA2, GATAD2A, COPS6, AGK, NT5C, YIF1A, RPS16, MRPL3, GDAP1, GZF1, CLVS1, WDR35, ITPRID2, DHRS2, GTF2H2C_2, GRIN1, ATP5F1B, WTAP, USP10, SOD2, HLCS, FBLL1, MRPL38, ZNF628, POLR3B,
AMER3, RNF11, CKLF-CMTM1, CKLF, ZFP62, NABP1, POLDIP3, ZNF621, PLD6, PHF1, FERMT1, SLC25A21, MAGEF1, FANCA, EIF2AK1, TSR1, SGSM2, UNC13A, CCDC43, UCKL1, TCAIM, MIPOL1, TBC1D13, NUFIP2, KIF16B,
EBPL, CRLS1, NUP54, GOPC, GFPT1, KCTD5, DMAP1, SOWAHC, SEPTIN10, PSMA1, PDE3B, ELF3, DHRS4, STAT3, SETD6, GMCL1, WDR11, THNSL1, RBM45, POLR2J3, CFDP1, APMAP, ZBTB35, RGPD8, RGPD5,
RAD50, KANSL3, HERPUD1, ENOSF1, TPI1, TMEM216, ICAM1, GOLIM4, CD2AP, RPS15A, FBXL17, CCN2, POGK, MTIF2, POLR1B, VSX1, S100A8, ZNF644, ZKSCAN2, HECTD1, PPP1R3E, DCPS, TGOLN2, PKP4, HMGN3,
CISD1, MC1R, AP3S1, STAU1, DDX27, RWDD2B, PPP1CB, SLC25A36, RPL31, LARP1, GLO1, SLC25A13, PDHB, NEK3, SEC13, LOC100287896, LIPT2, HNRNPL, WASHC2C, VMP1, STX18, PTRH2, AXIN2, TTC7A, MCFD2,
CD320, CCDC107, CACNG3, ANKAR, TRMU, POLR2C, NOXA1, MPHOSPH10, MCEE, KRI1, ERRFI1, BIRC5, ZNF420, THUMPD2, RALGAPA1, DSCC1, PDZD9, MDP1, H1-0, EPB41L4B, DGCR8, CST3, AARS2, SPTSSA, NPM1,
ARFGAP3, AIP, ADCK1, RABL2B, NUF2, CCNL1, ACSL3, NUCLEOLIN, CTSH, LAP3, FILIP1L, FAM237A, DPP10, BPTF, AAR2, MNAT1, WIPI2, SKAP2, LOC112694756, BNIP3L, ZNF200, ZER1, TBPL1, SLTM, RUSF1,
PRDX1, OSCP1, TSLIG3B, DCBLD2, BOLA3, ZSWIM7, YTHDF1, TTC19, TSPAN10, TIPIN, PPA2, POLE4, NPLOC4, ANKRD36B, ADIPOR2, UBE2V2, PRLHR, SLX9, ATXN2L, ADI1, ZCCHC7, POLE2, DIMT1, RAP2B, TTLL4,
TRMT61B, RIPK1, NUBP1, USP4, REL, PELP1, IQCB1, EAF2, ZNF337, TMEM14A, CIMIP6, ACER2, TEAD3, LYPLAL1, ERO1B, AGA, YPEL1, TOMM5, SOX13, PNN, NT5DC1, EIF3D, AK7, SYNJ1, RYBP,
ESCO1, EIF3B, ACIN1, ABCF1, VPS29, UFSP1, RAD9B, GABPB1, ATOH7, ACTR3, UBE2D3, TRIP4, RIOK1, RABGEF1, R3HDM2, PRDM10, POLR2J, G2E3, CSE1L, COPS7B, CISD2, CAGE1, ATP6V1B2, AHR, ZBTB4,
SCN2A, POLR2A, OLA1, INTS5, C5orf63, STAT1, RSRP1, NFKBIZ, MAN2C1, HASPIN, GGACT, ATG16L1, NOL7, LRP6, IRF9, TSLIG3C, COG7, AGMAT, TEFM, SLC16A3, SFT2D2, RBMXL1, OAZ1, NRBP1, NELFA,
MST1, MAPK8, LRRC10B, KYAT3, IRF1, HM13, CROT, CENPS-CORT, CENPS, XRCC5, STXBP6, SP6, SLC8B1, RIOK2, PTCD3, POLR1A, OPA1, IER5L, H3C2, GCA, VPS25, RINT1, KIAA1958, GADD45A, HSDL2-AS1,
ZNF23, VPS9D1, TTC36, TOR4A, TMEM25, THOC3, MRPS26, LRRC59, DCK, CSTF1, AURKA, ZNF343, ZNF322, SNX9, RAB32, PREPL, PIGF, NFAT5, HSPA9, GARS1, CRIPT, CAMKMT, ASB6, XRN2, TARS3,
RRN3, PSMG3, LATS1, AP3S2, PPP3CC, DIDO1, CCDC125, TXNDC15, RPS2, RNPC3, RBAK-RBAKDN, RBAK, PCNX4, NOCT, MRPL45, FAM133B, ZNF786, ZNF326, TMEM101, TMED4, SFI1, RANBP2, PIP4P1, NCOA3, LRRC71,
HNRNPU, HLTF, DELE1, CSRNP2, COMMD2, TRIM37, NUS1, NUDT4, MRPS5, MESP1, D2HGDH, CRNKL1, CNOT2, CFAP61, CCDC83, ATRN, TSSK6, TNS1, TADA1, PSME3, PGRMC2, NDUFA13, SLC33A2, METTL26, CLK1,
ZNF341, TMEM41A, SRRT, PTPN1, NFATC3, LUC7L3, LRRC58, DYNC2I2, WDFY1, TMEM267, PDK1, MEST, LNPEP, GDI2, EFCAB13, DHRS4L2, CHAMP1, CDC16, TRIM8, SNRPD1, SCAND1, NHLRC1, LUC7L, IGFBP4, HSPA1B,
HS1BP3, HNRNPA2B1, DNMT3A, CBX3, C3orf52, ACTR5, TSC22D2, SLC25A28, PTGES3, JMJD1C, GPX1, GPN3, FAM216A, CEBPA, ATIC, TUBG1, TPK1, TMEM170B, RNF187, RETREG3, NOM1, NDUFAB1, GTF3C6, TPBGL, SOD1,
SECISBP2, RSL1D1, MRPS10, MRPL16, MGA, LTN1, EPS8, EEF1AKMT1, CTDP1, TXLNA, TRAM1, TOM1, TIMM10B, NDUFS1, MAP3K4, IMPDH2, FAM162A, EEF1B2, MIX23, ARFIP2, UTP4, UBXN2B, TOP1, TAF1C, SLC26A2,
NME6, KIF2A, GHDC, DERPC, CYP24A1, CHTF8, CD274, CAPNS1, ASCC1, APP, ANKRD39, ANAPC16, ABCA3, ZNFX1, ZNF165, ZC3H7B, VAPB, USP45, UNC50, TOLLIP, TMEM182, TIMM22, RANGAP1, PKN2, PCMTD2,
NFU1, NETO2, MTHFS, SLC67A2, LRP1, HDAC1, GAS2L3, EXD1, DDRGK1, COA5, CHP1, ZNF557, VSNL1, TTC9C, SOX12, R3HCC1, POLM, MIEN1, KIAA1586, KAT7, JPT1, HNRNPUL2, GCHFR, FOXRED2, EFHD1,
EEF1AKMT2, C1orf53, ABCB6, ZBED8, TXNDC17, TDP2, SRPK1, MOGAT1, MICU2, KIAA0753, IFT52, H2AX, DR1, DHRS4L1, ZNG1E, ZNG1C, BOD1L1, ADGRG6, ACOT13, ZC3H6, TTC23L, TMA16, TAS1R1, TAF3, SULT1A1,
PPARD, PIEZO2, OTUD3, NR1H3, NOL9, N4BP2, JUNB, DGAT2, C1QBP, BBS5, AK2, ACP2, CDC50A, STARD7, SPTLC1, MAD2L2, HEXIM2, H2AC19, H2AC18, EMC8, DNPH1, COX4I1, CLTC, CCT4, ARPC3,
APOA2, ZNF589, TERF2IP, SUPT3H, SLC37A4, RPS3A, RNF38, RIOX1, PUM3, PLEKHG4, MEIS1, MAPKAPK3, KARS1, CISH, CCDC126, ACVR1C, STAG1, RSRC1, RPS24, PPP1R9A, LRRFIP2, IL17RB, CHDH, B4GALNT1, ZNF202
